Gene set: Pneumococcal Infections
Species: Homo sapiens
Database: Harmonizome dataset CTD Gene-Disease Associations
Description: Infections with bacteria of the species STREPTOCOCCUS PNEUMONIAE. (Experimental Factor Ontology, EFO_0000772)
Link: http://ctdbase.org/detail.go?type=disease&acc=MESH:D011008
Set type: disease
Association: gene-disease associations by manual literature curation
Measurement: association by literature curation

Genes (7):
TIRAP, SLC22A7, CXCL8, SLC22A6, ABCB11, CYP7A1, IL1B
